H2BC1 (Homo sapiens): relations recorded in MSigDB transcription factor motif sets

H2BC1 has its expression controlled by MEF2A; PCBP1; POU2F1; TBP.